# primary hyperoxaluria type 1

Organism: Homo sapiens
Source: GenCC gene-disease validity submissions

Genes (1):
- AGXT (alanine--glyoxylate aminotransferase): definitive (autosomal recessive, Ambry Genetics); strong (autosomal recessive, Labcorp Genetics (formerly Invitae)) PMID:9002528 PMID:15849466; definitive (autosomal recessive, Myriad Women's Health); supportive (autosomal recessive, Orphanet); 3 more

Identifier: MONDO:0009823
